# CD8+ T-Cell Response to Self-Determinants in Diabetes

Organism: Homo sapiens
Source: Enrichr library Elsevier Pathway Collection
Set type: genes taking part in a curated pathway
Resource: http://www.transgene.ru/disease-pathways/

Genes (25):
CD247 CD3D PTK2B TRA ZAP70 FASLG ITPR1 JUN FCER1G LCK CD3E PRF1 GRB2 MAPK1 TRB IFNG CD3G MAPK3 PLCG1 RAF1 MAP2K1 CD8A MAP2K2 SOS1 LAT
